Organism: Homo sapiens
Source: Harmonizome dataset Pathway Commons Protein-Protein Interactions
Set type: interacting protein
Association: protein-protein associations from low-throughput or high-throughput protein-protein interaction data
Measurement: association by data aggregation

Genes (240):
ACACA, ACSL4, ACSS2, ACTA2, ACTB, ACTG1, ACTN1, AGR2, AIMP1, ALYREF, ANPEP, ANXA11, ANXA2, ANXA7, AP1B1, AP3S1, ARCN1, ARF1, ARFGEF2, ARHGAP1, ARHGDIB, ARRB1, ASAH1, ATP6V1B2, ATP6V1H,
BABAM2, BAG6, BPNT1, BZW1, BZW2, C11orf58, CAND1, CAPG, CAPZA1, CAPZA2, CAPZB, CASP3, CBS, CCDC22, CD9, CES2, CFL1, CLTA, CLTC, CLTCL1, COASY, COG1, COG4, COG6, COPA,
COPB1, COPB2, COPG1, COPG2, COPS2, COPS3, COPS4, COPS5, COPS6, COPS7A, COPS7B, COPS8, COPZ1, CSE1L, CUL2, CUL3, CUL4A, CYFIP1, DCTN2, DNAAF5, DNM2, DRG1, DSTN, DTYMK, DYNC1H1,
ECPAS, EEF1G, EFHD2, EHD1, ELMO1, ENO1, EPB41L2, ESYT1, EXOC4, EZR, FANCD2, FANCI, FASN, FIG4, FLNA, FLNB, FLNC, FNTB, FUBP1, FUNDC2, G6PD, GAPDH, GDI1, GLMN, GNE,
GPA33, GPN1, H2AX, HMGB1, HUWE1, ILF3, IPO4, IPO5, IQGAP1, IQGAP2, IQGAP3, KIF5B, KLC4, KNTC1, KPNB1, LAP3, LASP1, LDHA, LGALS4, LTN1, MAP7, MAPK3, MAPK8, MEAK7, MINPP1,
MROH1, MSN, MVB12A, MX1, MYH11, MYH14, MYH9, MYL12B, MYL6, MYL6B, MYO1B, MYO1C, MYO1E, MYO1F, MYO6, NADSYN1, NAP1L1, NCKAP1, NEDD4, NPM1, NTPCR, OLA1, OSBP, OXSR1, PAICS,
PCBP1, PCNA, PDCD6, PDIA3, PDXK, PFKFB2, PFKL, PFKM, PFKP, PHGDH, PIP4K2C, PKM, PLA2G4A, PLCD3, PLEK2, PLIN3, PLK1, PLS1, PPIA, PPIB, PPP2R1A, PRDX1, PRKCA, PRKDC, PRPS2,
PTER, PYGB, RAB10, RAB11A, RAB11B, RAB5B, RAB5C, RAB7A, RAC1, RAC2, RACK1, RAN, RCC2, RSU1, SCP2, SEC23A, SEPTIN2, SEPTIN7, SEPTIN9, SERBP1, SERPINB1, SERPINB6, SET, SGTA, SMG1,
SNX2, SPTAN1, SPTBN1, SRP14, SRP68, SRP72, ST13P4, STARD10, STAT1, STAT3, STRN3, SUPT16H, TAGLN2, TALDO1, TKFC, TLN1, TMPO, TNPO1, TP53BP1, TPM3, TPT1, TRIM28, TTC39B, UBA1, UBC,
UBE2O, UBQLN1, UBR1, UBXN1, UNC119, UNC45A, VAC14, VPS35, VSNL1, WDR11, XPO1, XPO5, XPO7, XPOT, ZW10

Gene set: TP53I3
tumor protein p53 inducible protein 3. The protein encoded by this gene is similar to oxidoreductases, which are enzymes involved in cellular responses to oxidative stresses and irradiation. This gene is induced by the tumor suppressor p53 and is thought to be involved in p53-mediated cell death. It contains a p53 consensus binding site in its promoter region and a downstream pentanucleotide microsatellite sequence. P53 has been shown to transcriptionally activate this gene by interacting with the downstream pentanucleotide microsatellite sequence. The microsatellite is polymorphic, with a varying number of pentanucleotide repeats directly correlated with the extent of transcriptional activation by p53. It has been suggested that the microsatellite polymorphism may be associated with differential susceptibility to cancer. Alternatively spliced transcript variants encoding different isoforms have been found for this gene. [provided by RefSeq, May 2011] (NCBI Entrez Gene Database, 9540)
Link: http://www.ncbi.nlm.nih.gov/gene/9540
